# Dyggve-Melchior-Clausen disease

Organism: Homo sapiens
Source: Rat Genome Database disease ontology annotations
Evidence codes: EXP inferred from experiment; IAGP association of genotype and phenotype

A spondyloepimetaphyseal dysplasia characterized by clawed fingers, platyspondyly of the spine, abnormalities of the iliac crest, intellectual disability and mucopolysaccharide in the urine that has material basis in homozygous or compound heterozygous mutation in the DYM gene on chromosome 18q21.

Genes annotated directly (1):
- DYM (dymeclin): EXP from CTD; IAGP from ClinVar; IAGP from OMIM; 3 more

Further genes annotated to more specific terms (1):
RAB33B

Identifier: DOID:0111167
Synonyms: DMC; DMC disease; Dyggve-Melchior-Clausen syndrome; Dyggve-Melchior-Clausen syndrome X linked; pseudo-Morquio disease type I
Parent terms: is a autosomal recessive disease; is a spondyloepimetaphyseal dysplasia; is a intellectual disability; is a syndrome; is a Dwarfism
Child terms with annotated genes: Smith-McCort dysplasia (2)
